GO term: galactosylceramide catabolic process
Species: Xenopus laevis
Database: Gene Ontology annotations
Description: The chemical reactions and pathways resulting in the breakdown of galactosylceramides, any compound formed by the replacement of the glycosidic hydroxyl group of a cyclic form of galactose by a ceramide group.
Identifier: GO:0006683
Synonyms: galactosylceramide breakdown; galactosylceramide catabolism; galactosylceramide degradation
Parent terms: is a galactosylceramide metabolic process; is a galactolipid catabolic process; is a glycosylceramide catabolic process
Aspect: biological process
Evidence codes: IEA electronic annotation; ISS sequence or structural similarity

Genes annotated directly (1):
- galc.L (galactosylceramidase L homeolog): acts upstream of or within, IEA; ISS
